# GATA6 (GATA binding protein 6) (part 1 of 4)

Organism: Homo sapiens
Source: TFLink, small- and large-scale evidence

Targets (12975):
LOC112694756, ZCCHC24, POLG, RAP2B, MAST1, MTCH2, CCNG2, PRDM5, ARF4, MIR1915HG, RRP9, GAR1, HBM, ZNF205, PHF12, GRK5, VPS13B, C1orf35, ARPC3, BAIAP2, TBL1XR1, CDH9, DNAAF11, NAA30, MED18,
ELAC1, RGP1, ATP23, FAM135A, LAMA2, SMAD5, SYNPO2, ZNF408, NUP42, EPB41, NALF2, ATP8B2, BET1L, RGS6, GOLGA7B, HIGD1B, SOHLH2, KDM1B, ARNT, FIRRM, NUBP2, TUBB4B, ATP10B, CEP41, ARL4D,
ORMDL1, PCOLCE2, ELF3, GNAT2, PLPBP, XKR6, PPFIBP1, RB1CC1, GPATCH3, TMBIM6, FAHD1, DHRS3, DNAAF1, SEM1, PLXNB3, RAB29, MGME1, LYSMD1, ANKRD10, SERPINH1, ALG6, IL13, AP1S1, ADGRG7, SSTR2,
TMEM38A, SARM1, NFKBIE, CHMP4C, GALNT13, COIL, ZDHHC22, TRIR, SAXO1, ERP44, DCAF4L1, DLG4, SLC37A1, RORA, GRK6, SOS2, RBFA, SLC66A1, SKA3, ELP1, ZNF433, MTO1, SSPN, DERPC, SLC26A8,
FAM151A, SNX21, TPM1, PSTPIP2, DUSP7, MCF2L2, PLCH1, IFRD2, ARHGAP23, HPS5, BAP18, RIT1, DPF2, SSH1, DDX19A, TAS1R1, LAT2, TMCC3, TRA2B, STK38, PPP1R13B, RPL17, PARP6, CHMP7, ZNF564,
GALK1, TIMM10, MYLIP, NUDT17, DPPA3, DIDO1, RBIS, NRIP1, ARHGEF25, MFAP1, NMT2, KIAA0586, PRSS48, DLGAP1, POLK, IGFL2, ANAPC7, ACTR2, XRCC5, IZUMO4, FAABTP, GSTA1, LUC7L3, CBX4, RSBN1,
TG, ERCC1, ZNF302, SPTB, DCUN1D3, EMILIN2, SYNRG, ANAPC16, FBXW4, EME1, YPEL3, TRIM69, WNT5B, NR4A3, LCAT, TRIM59, UST, IL1R1, SLAMF8, RAET1G, MT-ATP6, IGKV4-1, BAMBI, NXN, GLYATL1,
KLHL5, TFAP2A, RALGPS1, ERMN, IFITM10, CNGA4, ALDH18A1, TNFSF8, CCDC59, RAPH1, CDC26, EGFL7, PRR14L, ZDHHC18, LGALS8, TRAPPC12, RBM24, METTL8, APBB2, CFAP276, PGAP1, VWC2L, RBM5, DEAF1, ING1,
MAP2K1, ADAM19, SGTA, DEPDC4, BPNT2, FAM222A, ZNF852, ARL14, ZNF613, LRCH1, PXT1, AKR1A1, TMEM270, RBM4B, SAXO4, CCN1, MAP4, DUT, KCNH5, CACNA1E, HECA, PARVB, ATG2A, USP21, TMEM45B,
FLYWCH2, PWWP2A, RSPH1, ERLEC1, ZC3H7A, AK4, MLLT3, ATP6V1A, EEF2, ENTPD5, TSPAN15, NAPRT, ZNF620, GRWD1, IRF2BP1, VCPKMT, WDR27, HECTD1, CPVL, CCP110, ARHGEF26, TTC27, PMS1, RGPD8, CYP1B1,
ARMH1, ANXA7, CPZ, ANKRD7, KLHL42, MARCHF3, ZNF346, AIFM1, DDX54, CAPS2, SAC3D1, IFT25, RALBP1, HMGCS2, STX7, MDS2, CARD11, PSAP, PRDM9, VTI1A, VAC14, RBM19, TMEM268, RNF182, SLC25A48,
ATP1B1, GPAT3, HEXD, GAD2, TMEM217, ACSL6, FBXL12, TMEM100, IMPDH1, SPTLC2, ARL2, C1orf232, ZC3H11D, NUCB1, MAP3K1, RFX1, COL15A1, RGSL1, STRA6, NOP56, ATG14, TMEM131, KIF2A, RRM2, HOXC12,
RILPL2, NPB, FIP1L1, KLF5, PLCD4, ARID4B, ELF4, CIB4, SF3B1, KYAT3, FAM228B, CLIC1, RNF212B, ARK2C, SLC30A10, SCAMP4, WDR74, CCT7, TRIB3, ST6GALNAC3, MDP1, SIRT3, CCNC, TIMM13, PPP2R5B,
CLIP2, REPS1, PID1, FBXL2, HOXA6, STAU1, GALNT18, GGCT, ZNF865, ADSS1, NAA80, ZCCHC8, VCF2, SOCS6, MPPE1, PCSK7, COX10, BSCL2, MAP3K21, GLT1D1, CATSPERG, FBXO24, VPS37D, CCDC47, CERT1,
FRS3, BRPF1, MED20, SDHC, STK3, ATP9B, TFPT, NUMA1, RREB1, SHB, WSB1, SLC39A9, RNF213, CACNA1S, P2RX6, AMBN, FLVCR1, CDC16, SNRNP48, NDUFA2, NUFIP2, GPR55, PSTK, PSAPL1, RGS16,
ZNF680, NIPA1, ADK, RXFP4, IL11RA, DUS3L, POLN, SACK1A, PROCA1, EXOC1, GRM7, PDHA1, IRF2BPL, ANAPC13, SLC31A2, SULT1C2, TRIM4, PHF23, ZNF704, TULP4, NOP16, GTPBP1, GNAS, CIMIP5, ADCK2,
TENT5C, AQP5, SMAP2, SOD2, VSNL1, ERMARD, KIAA0753, ABHD15, UBAC1, POLR1G, S100A12, NHSL3, RUBCN, ROMO1, CPD, CPB1, KCTD21, ADIPOR2, BYSL, KLHL2, CHKB, LOXL1, ALKBH2, FITM2, OTUD4,
RECQL, PNOC, MAIP1, CRACDL, SHOC2, PIGB, KRCC1, MYO3A, TMEM141, VPS33A, TEX22, KRT15, PRKCZ, RGMB, DCAF4, FAM182B, KIFAP3, TRAJ43, PPP1R10, SAMD9L, BBS1, HSP90AA1, PPP1R8, SCARB2, DDX39B,
CCM2, SIAH2, LONP2, AFF4, LRMDA, SHC1, BAHD1, C9orf78, GAB4, COX5B, NOTCH1, PTMS, NOXRED1, SLC25A42, GLB1, ACTR3B, MSANTD3, CDC42SE2, C2CD2L, NSMCE3, PLSCR1, BCL2L1, PPP2R1B, FBXL9P, SYNCRIP,
PLCB4, TBC1D17, DDX60, MEOX2, CCDC3, CAVIN3, TBX4, CCSER2, DONSON, ACVR2B, POLR1H, MED15, NEO1, GAMT, ZFP91, HNRNPH1, ERVMER34-1, FASTKD2, ZW10, STARD3NL, SCFD1, PCYT1A, ADCY9, DYNC2I1, PTCH1,
TYW2, SLC35A2, PLPP6, UGT1A10, VSTM2L, CCDC177, AMIGO1, AIMP2, FBRSL1, ABCF3, PALB2, KANSL3, CDK18, MMP17, HELZ, FANCC, CNOT9, EDN3, NDUFB6, ECH1, NKRF, SLC18A1, YTHDF1, MYL7, PRAC2,
CCR1, LGALSL, ALKBH1, DEXI, MDFI, KLF3, CCN5, PURA, CHN2, EPHX4, MUC19, STARD4, PEX11A, POGZ, SYP, WDR54, ATP13A5, VWA8, SNRNP70, F2, TUBB, TFEB, ADGRB3, RCAN3, STAM,
H2BC15, CDK6, ZNF669, ZCWPW2, ZDHHC16, PMS2, FGD6, LILRA4, TAS1R3, RIOX1, ATP5MC3, CR1L, DDX46, APOBEC3C, DCTN4, PMVK, ITGA8, ZRANB3, CDC123, RSU1, ATOH8, NPHP1, SAMD4B, ADRA1A, SERINC1,
FOXH1, GPR83, RAD21, LARP6, RIPOR1, LGALS3, IL4, KCNG1, MEF2D, SLX9, HUS1B, XDH, RFX3, ATP6V1F, NKTR, AFG2A, RMI1, RAPGEF5, ERI3, ZNF550, TPM2, SLC71A2, CRLF1, MALT1, WDR43,
NSDHL, AREL1, CTSL, CLTRN, SFPQ, TNFRSF8, ANKRD33B, H2BC11, TLCD4-RWDD3, MEGF9, UIMC1, ZNF461, ZBTB5, LDB1, RAB32, KCTD6, RCAN2, NPTXR, RGS10, GLIPR1L1, HS3ST5, UBR4, HEATR5A, HDAC9, TTC21B,
LAMTOR3, BAG1, ZC3H18, TMEM40, CCDC148, SCNN1D, VSIG10L, S100A6, HIC1, KRABD5, LFNG, TWF1, BANF1, SIRAL1, ZBTB32, SERTAD4, PPP4R1, ZNF749, DYNC1LI1, PRDX2, REEP6, ZNF552, RACK1, ARL5B, NIPBL,
HOXB7, RRP7A, PPP1R35, CACNA1C, TACC2, ANKS1B, ART3, DAOA, TPRKB, UGCG, ZNF45, USP36, EAF1, MBNL1, PSMD7, ZNF26, SYNE2, MMP11, MCCC1, UQCR10, NUMB, AHR, GXYLT2, RPL18A, LIN7C,
SCAMP1, HYOU1, AKAP19, HMGA1, ALG1, ASTN2, UCHL1, GPM6A, CASP9, ZNF281, ABCB9, ANTKMT, C1orf116, SPMIP8, LARS2, MSMP, INKA2, ZFPL1, RALGAPB, USP1, PPP6C, ZNF251, KANK2, TBCCD1, KNOP1,
GPR21, TESK1, PCLAF, MRPL3, LMNB1, ZSWIM4, FKBP5, MMP15, CCDC61, DNAJC21, DNAJB4, KDM6B, PCDH7, IRF2BP2, SLC39A3, THBS3, CSF1R, ASB16, CTSO, CAPRIN2, UBE3B, TLR5, MTSS2, PTCHD1, NSL1,
ZSCAN31, TMEM87B, ASB1, ZNF329, RPL6, SLC28A1, MRFAP1L1, CRACR2B, SLC25A45, CRYBG3, PREX2, IMPG1, CD300E, CIART, TNFRSF1B, ZIC4, LYRM1, SKIDA1, HPS3, UTP15, TMEM238, GCC1, RAD17, DHX32, SFXN3,
TTC9B, RBM6, RERGL, ZC2HC1A, TTC9, MEAK7, UPF3B, TK2, NPPA, TMEM168, TRAJ35, MTOR, INF2, ZNRF2, DNAAF5, SYCP2, HOMER2, COX15, TINCR, DBNDD1, IRF5, NSMCE1, NEMF, LETM1, DHRS7B,
KIF3C, C6orf132, REPS2, ZNF85, NSD3, PLEKHH3, NOP9, SLC5A6, RETREG3, TMEM94, AMZ2, CPAMD8, MUC15, HSBP1L1, NAE1, HHIP, FAM133B, BABAM2, GLIPR2, WBP2, HSPB6, USP2, SPAAR, UNC5D, IGSF22,
LOX, DNAH7, MTCP1, DYDC2, ATP6AP2, FOXA3, CCDC191, KLHL20, DUSP21, IKBKE, NME9, ZHX1-C8orf76, FEM1C, DDX49, MRPL55, TSC22D3, ARHGAP1, RPS15A, ARRDC1, NAA20, ESYT2, PHC2, OTUD7B, A1CF, VEZF1,
STAT2, NHSL1, PPP1R14D, ADPRM, ARIH2, ALDH7A1, SPINK2, PSMD12, OPRK1, OAZ1, CYP2W1, COPE, WDR83OS, ECM1, SALL2, ZNF462, MARCHF4, ALKBH6, HSPH1, HINFP, TAF1B, RSL24D1, STARD7, NCEH1, MED4,
FOXL2, PIPOX, EIF4G1, TMEM37, KCNJ5-AS1, SIPA1L1, FAM187A, ZNF496, SNRPA1, ZNRF3, YKT6, PCSK9, ZNF579, NDUFA12, SLC26A9, ZNF607, SRCAP, C9orf40, MSTO1, HAGH, KRT18, AP4S1, HMGA2, RTCA, PRTFDC1,
YY1, CMTM3, UBR7, ITFG2, GON4L, C19orf47, GPN3, ZNF320, SOX13, MTMR9, SLFN13, EEFSEC, H6PD, CXCR6, CYB5B, CXCR4, VPS52, HMX3, VMA12, LTBP3, CIRSR, NAA38, OSBPL8, LIF, AQP8,
MCRIP2, PCGF6, SLC1A1, RAD51AP1, FZD9, AMPD2, GTF3C4, CDC25B, CBX2, PADI4, RMI2, C12orf57, FJX1, LCORL, CIROP, ZNF614, TSTD2, ZNF354B, DDX50, TRPM4, GTF2H2C, FOXQ1, SRSF8, KLHDC3, PRKN,
ZNF549, VDAC1, REV1, AFG1L, PRDM11, GORASP1, SYDE2, ENTPD1, MAP3K10, PARP9, TNNT1, MELTF, EMC1, SINHCAF, TNNC1, CCNB2, ERICH1, IQGAP3, MEX3C, PAK6, C1QTNF8, TOMM40L, ANTXR1, REEP2, SLC50A1,
ZBTB38, NUP160, RAB27B, CCDC86, MRPL9, SCO2, SPEM1, SUPT3H, RAB10, CTCFL, GATAD2A, UBE2R2, TBCA, USO1, PDZD8, PAQR4, ATP5PF, PROZ, PRDM2, DNAAF6, C1orf210, PBK, NDUFV2, PSMB4, GABRA2,
MON1A, IQUB, STK39, RARA, SLC35G1, TRIM45, TMEM8B, CDH15, FGFBP3, PIGT, UNC5CL, FBXO43, GMPS, VIL1, TRIM9, BACE1, PEDS1, COLEC11, FHIP1A, SLC25A38, CLDN20, ZNF598, GMEB1, KMT2A, GPR39,
ZNF827, CHRNE, TULP3, MASTL, TRIM67, THUMPD3, ACO2, WDR75, UEVLD, COQ8A, MAS1, C16orf95, SPAG1, PPP3CA, GSDMB, ARHGEF19, DLC1, AP1M1, SFTA2, RAB17, NAT14, RALGDS, HERC5, MCL1, SOX21,
LRP11, ERCC6L2, ZDHHC4, TCFL5, SPRY1, FBXO9, MTPN, TNNI3K, PCDHAC2, RARRES1, P2RY14, WDR73, PTS, GTPBP8, PPP4R3B, TMEM143, NDFIP2, ZSWIM5, STAG1, NOCT, DCTN6, ABHD13, P3H4, VPS33B, RRAGD,
ADNP, RAB24, TSPAN10, ZSWIM9, TMED8, ARMCX6, PYCR3, PPM1B, KPNA6, ASIC4, SENP2, ASCC2, SEC61A2, ARHGAP22, NUDT14, PARK7, CARMIL1, TOP1, PXYLP1, DBP, AFF3, OR10P1, CADPS2, ATG2B, IRF2,
SMYD5, VGF, BRSK2, RPL23, SBSPON, VPS13A, TPM4, RSPH3, DYNLL2, TBK1, TCEAL4, SEMA3D, SLC35D4, NFIL3, ST3GAL2, BAZ1B, GPC4, PHOX2B, RAD50, RFXAP, GPR108, XIAP, MYO1D, KCNH2, SPOPL,
ZNF169, BNIP2, PPFIA4, SCLT1, PPARD, CPNE5, HRK, CCDC106, RMDN3, PDP1, PPID, CLTCL1, LOC730098, LZTFL1, TIAL1, BMF, MAP2K7, PIAS2, LIMK2, CHFR, SLC31A1, CREG2, NCAPG, GPR183, GMDS,
SNRNP25, CAPZB, HEXA, ITM2A, LPAR1, SRARP, CSRP1, PTGDR, GPRC5A, SDHAF1, TRADD, LETMD1, CHCHD10, NOB1, COA3, HSDL2, SPATA46, HSPA6, STK32C, TAF8, SYT1, TM4SF5, ATP6V0C, FNDC3A, ZFPM1,
APLNR, PCDH17, RAG1, MAML3, GTF2H5, COPS7A, ZFAT, PPP1R7, MLH3, GNMT, POLR2E, PHTF1, SLC25A37, PARN, GUCA2A, HP, GALNT14, COL26A1, FOXO6, LPCAT2, IDH3G, IGSF23, NTPCR, SSH2, SHC3,
MPPED2, PCDH19, MAP1LC3B2, PLAT, VIPR1, WDR37, UBE2K, CELA2A, TRIP11, RBM28, SLC25A32, UTP11, MLST8, TIAM2, RPL32, HESX1, TECPR2, NWD1, F8, RPL15, ZNF611, DCK, HDAC6, DAAM2, CHEK2,
CHST15, TIMM10B, BTF3L4, ANKRD44, CYP3A5, CLUL1, CCDC138, CEACAM19, HHEX, WDFY1, DMXL2, CRAMP1, HNRNPAB, UBASH3A, HIGD2A, GADD45G, FOXA2, UBOX5, AKAP8L, ADNP2, RPAIN, SOX7, NDUFC1, NPHP4, LYN,
BCO1, BCORL1, MED14, FAM53B, RCBTB1, UBA1, JOSD2, SLCO4A1, H1-10, RAB6B, DPP7, RETREG2, TMEM9B, PPIP5K2, ZCCHC2, BDP1, MLXIPL, SLC26A6, DOCK4, HMOX2, ZNF771, RAB25, C5orf67, PDC, GNAQ,
PHF14, ENDOD1, TPRG1, LY6G5C, CDPF1, ZNF518A, TSTD1, MAPK8IP2, NR2F2, CCDC14, E2F7, LRATD1, ZBED4, MED23, QSER1, NPIPB2, HPN, ZNF250, ARHGEF1, TUFM, MOSPD2, SDHAF4, FGFRL1, MC1R, COX6A1,
VTI1B, RHNO1, KRTAP24-1, RAB18, CSTPP1, TXNL4A, RABIF, YIPF6, CTNNA2, PLEKHG3, RTN4RL1, MCU, C1orf141, CLCN4, SYTL4, TMED10, COL11A2, NHERF2, ICAM5, SYT12, MRPL53, ANKRD28, CLDN14, HMG20A, ABHD6,
DYNLT2B, PARM1, INPP4B, FECH, CYP3A43, THADA, NECAP2, CHRM3, ZC3H11A, PDCD6IP, NAT9, ZNF707, F3, MRPL50, PEX13, DNM1L, DAXX, EXD3, ZC3H7B, METTL16, LIN28B, CABP1, ZNF142, VAPA, ADAM8,
CREBRF, CACNA1G, PIAS4, HDAC4, NOSTRIN, MARCHF7, AADAC, PRPF31, PDXK, DDX28, RASAL1, ZNF668, RPS3A, RFX2, IER5L, CCDC88C, DDB2, CDK8, EXOC8, PRR5-ARHGAP8, ZFC3H1, MDC1, FRS2, GMEB2, KLHL22,
PTGDS, CCND3, ITSN2, GABRB3, HSF1, ACBD5, PASK, RPGR, LIMD1, CHD2, SNAP29, RELCH, SLC25A40, PICK1, C9orf72, SPMIP4, ZNF84, RNF126, HADHA, TRIM66, NCAPH2, FBXL19, DPM3, PHKA1, OR5A2,
LTA4H, CCDC112, ITPR1, CEP350, MCIDAS, DPH2, KRIT1, IL5, DYDC1, VMAC, ELP2, TMEM115, THAP8, TACR2, CLPTM1, NMRK1, DNAJC11, PTGER2, GPR176, RAB19, ARHGEF18, POLR1B, INTS5, POLA1, ATAD2,
RNASEK, TRAF7, ZNF608, BLM, TTI1, RNF180, CCDC150, SRP9, NSRP1, MT-ND5, NEDD8, UNC93B1, TRAPPC4, MRPS35, DNAJA2, SCN2A, MAPKAPK3, FILIP1L, APBA3, CALU, PRR12, BMS1, GPAA1, AMOTL2, AAR2,
PDCD1LG2, PLXDC1, ZNF527, OTOP2, RAB33A, JMJD4, ODAD3, ATXN1L, SLC5A1, AARSD1, MSGN1, GAS2, CANX, ISY1, NCKAP5, XPO5, ACOT4, PMM2, LRIT3, FKBP1B, FNDC3B, VARS2, GFAP, DIP2C-AS1, GPR15LG,
HIGD2B, EXOSC4, IKZF4, C15orf40, FZD2, NUP93, TMEM232, CPNE4, NAA25, KSR1, LZTS3, SLC26A1, MMP24OS, TTYH1, TRPM7, ICAM1, HNF1B, ZNF487, KDELR1, RPS6KA4, FBXO5, LINC03042, DEDD2, UROS, CARS1,
AGPAT5, SP2, ATL2, CTXN2, RP2, CD86, ZC3HC1, STX12, UBE3A, CCDC87, TBX19, CHURC1, CTNND1, GRIK4, DACT2, LSG1, METTL23, HCFC2, AASDH, TIRAP, NFKBIL1, ANXA3, FBXO45, NUFIP1, ARPC5,
RXRG, MAP7, TMEM181, APOBEC3F, ATP1A3, NUF2, THBS1, ADGRV1, RPSA, STEEP1, MMS22L, PBRM1, MLIP, MND1, SCFD2, COL4A4, SLC25A34, ZNF354A, ERAL1, HOXB6, CRYBA2, RBM15, ZNF888, RABL6, ATXN3,
GABRG3, SYNGR4, DGKE, CD63, TRIP6, MT-ATP8, CORO6, SLC25A47, POLR2D, DCP1A, SMIM22, ZNRD2, SOCS4, CENPP, ARHGAP11A, CLINT1, DNPH1, IGF2BP2, DOCK10, ZNF697, KHDC1, SLC71A1, SLA, SLC38A9, AFP,
RAB3A, PFDN1, SMG7, ACKR1, TMF1, CENPU, ZNF763, RLIG1, TENM2, ZNF417, STEAP3, DHX35, TMEM135, EPS15L1, CCDC91, AKR1D1, SPC24, ANKRD13C-DT, SYCE2, CEACAM18, PEX16, FGF5, MKNK1, PON2, POR,
TMPRSS11A, VPS54, BNIP3L, ATPSCKMT, RNF207, ERO1A, FOCAD, TRAJ21, IPPK, RNF215, GAB2, NOP10, HMX2, PNLIPRP1, SPTBN2, KCNH4, CAPN1, ZNF548, HMGN3, SNAP47, BHMT, EGLN2, GRAMD1C, PGPEP1, ASCL1,
LUZP1, ZNF619, MUC13, PCMTD2, SPRED3, TGIF2, SDHB, HPGD, KRTCAP3, ARHGEF4, DNAJC9, PSMD6, CLDN24, KDM4A, RPP25, AGPAT1, TPMT, TIGD6, ZC3H14, CCNF, FZD5, STKLD1, NPW, METTL6, HMGN1,
EHMT1, MX1, REC8, IL6ST, MKI67, SCOC, RIC8B, MORF4L2, HIKESHI, UTP6, SART3, RBM7, ERCC3, DNASE1L1, VAMP4, ASPM, SLC16A2, GYPE, PAPPA2, SRGAP3, TMEM105, BORCS7-ASMT, HSPA1A, PLOD3, MIX23,
SKIC3, LHPP, RBPMS2, DMTF1, RNF212, TBL3, CTSV, TNS2, ERVFRD-1, YLPM1, MGAT5B, HEY1, FOXO4, SOX12, MGAT2, GABARAPL2, ODAD2, TFDP1, OPTN, LAYN, STIMATE, ASF1A, ADAM10, MR1, LRSAM1,
CDKN1B, PTPN14, LINC03040, LTBP1, HOXC4, CWC15, BMP7, ANKRD18A, PCNP, SFI1, RHOBTB1, NUDT6, DDX27, DNAAF19, MRPL2, SPINK13, PNO1, RCN2, CECR2, PLK3, SH3BGRL2, CCDC194, CNPY4, NTRK3, TEAD3,
GTSF1L, ZEB1, ODAM, SLC2A3, UBE2H, CCDC34, RFC1, HEG1, HMGN4, FUT2, RNPEP, TM9SF2, SMAD9, NOS2, IFNLR1, CENPB, ARHGEF11, UBE2I, CCNYL1, DCTPP1, ACYP2, ZNF813, IPO4, NR2C2, HNRNPUL2-BSCL2,
PPP3R1, NAGLU, TCP11L2, SFTPD, ZFP14, IFIT5, H1-6, GATC, RFK, SOX8, TAF6L, HIBCH, CRPPA, KLHL32, SELENOS, RHCG, ALYREF, ARPC1A, MAP1S, DNAAF4, OTUD6B, TSPAN8, HTRA4, FANCG, AP2B1,
STC1, HIVEP2, MBD4, BOLA3, PDE4B, PMCH, TRAPPC2B, KCNK5, DNAJC24, TFE3, COBLL1, KCNJ8, MAP1A, COPB2, HS6ST3, BLTP2, SIX5, CAMK2D, ATF7-NPFF, TSLIG2, PRCC, ZMIZ2, PLEKHA2, OR10S1, RPN1,
TTC4, SUPV3L1, EDRF1, ADPRH, KCTD9, TMEM18, RPL5, XRRA1, SLIRP-OT1, PDCD11, AHI1, WNT10B, COQ7, SAYSD1, NAMPT, NSUN4, ZMYND12, ZNF319, PCDHGB1, PPIG, GRHL1, NEDD4L, LRCH3, DNASE1, MRPL32,
MIER1, MMADHC, ZNF385C, GTF3C2, RAB11FIP4, KCTD5, EDAR, CYTIP, GUF1, GNB2, MRPL52, ZNF714, FGGY, MPHOSPH6, PEX5, ZNF235, PLPPR1, ANKRD29, RAB8A, LIPT1, PRPF38A, TCF25, CNOT2, ACOT12, HYKK,
ATG3, TMEM107, STRIP2, DIXDC1, PSME3, COL4A5, TAFAZZIN, RNF14, CRACR2A, AAMDC, ZNF850, MAP1B, BCAP31, LCMT1, UBC, CPS1, COPZ1, NRF1, EIF4EBP3, MACROD2, DNM2, NEURL2, SLC22A15, RSPH9, SLC25A29,
ADCY3, HR, ZHX3, ZNF792, KCNA2, MYOCD, ALDH4A1, REX1BD, TMEM185B, GMFB, ZFP36L2, PSMC3IP, MYH7B, AP2M1, VWA5A, SNRNP200, TBC1D1, DEPDC5, DNAH9, YTHDC2, NRDC, EML5, COLQ, LCLAT1, KCNIP3,
RIPOR3, METTL13, HAPSTR1, SIDT2, TENT5A, HSPB8, ZNF280C, ZNF37A, AMD1, FRYL, SPC25, CLK3, MORC2, ATXN2, MAK16, FGFR1OP2, PSMC6, SUSD1, INSIG2, MRPL37, OIP5, GLT6D1, SLC9A8, VRK1, ADAT1,
MYO9A, DHRS7, STK32A, THOC7, KAZN, SPCS3, TEC, ZBTB33, IKZF3, IPO9, SNX17, NFE2, CLPP, HNRNPA0, SRRT, SLC35D2, CHORDC1, MYCBP, FXR1, TBC1D5, ACVRL1, RASSF1, FDXR, SDR42E1, BEND6,
PLA2G4D, TLE1, HOXB5, CXCL17, SAMD5, ASS1, CHCHD7, TPT1, ANKRD34A, NXF1, ZNF875, ARID1B, RAB23, SLC3A2, CDKN1A, CUL9, GOLGB1, SREK1, FOSL2, UBR3, CDC14A, KNTC1, FCGRT, METTL25, SDAD1,
FAAP24, SEC14L2, LSM3, GPR151, CELA3B, TFDP2, HUNK, RND3, NUB1, RP9, ARID2, ZBED8L, PIWIL2, MGP, GPR107, NTMT1, PRPF4, MZT2B, ARR3, GALT, F2RL1, BCL2, IFT52, PACRGL, ACHE,
SLC25A26, LYSMD4, TYW1, LYRM4, LYSMD3, PRDX5, DRAM1, SDHA, CFAP298, DLX1, MYZAP, CRTAM, MSRB1, MTRR, RUFY3, IGF1, IGSF10, SLC25A39, MBD6, RSRC2, SIM2, ARV1, RUVBL2, NSMAF, MALSU1,
ZFP28, PPP1R3B, GTSE1, SIPA1L2, ATF7IP, NR2C1, YPEL5, FKSG49, TRIO, FGF9, TINAGL1, SIAH1, OCRL, BRWD1, MSH3, SPX, ASAP2, ZNF646, PSMA4, TMEM164, ACSS3, TAF3, ITCH, COBL, KANSL1,
MTNAP1, ERBB4, QKI, MFSD8, CCL8, PARD3B, MTIF2, SPHK1, MYO18B, SMIM31, MAPK8, NUCB2, TSPAN14, OLFML2B, SLF2, COQ9, OR52A1, ZFYVE1, ROBO1, MBD1, AP5S1, C1QTNF6, PRR9, FAM174C, GTPBP3,
ACER2, RAB3D, KRI1, NET1, ZNF670-ZNF695, LIN28A, RBM22, PAPOLA, SLC16A13, PPP6R2, NDRG1, CCDC183, EFR3A, ZNF600, TTPA, GSR, RALYL, HS3ST3B1, COX11, TRDN, PDIK1L, SFRP4, CDHR5, ZBTB7A, SAMD3,
PLEKHG5, ATP6V1B2, HID1, ZNF517, AXL, CENPN, LPXN, RBM27, KCTD16, MSL2, FAM174A, MTARC1, TXNRD2, RPL22, HNRNPL, PPP1R12A, PLA2G6, GPI, LIN52, H2AZ1, CRYL1, CLDN6, BLMH, HEMK2, ZNF721,
RTRAF, IFT88, UBE2N, CNN3, SPACA9, GLIPR1L2, TRABD, BST1, DESI1, ARLN, USP39, STAU2, ACAT1, APOBEC1, ZNF540, FHL1, IL17D, RPA2, PCED1A, SMC4, DHRS1, AIF1L, SLC7A6OS, NME2, MISP,
GLS2, IKZF2, C19orf48P, CNNM4, TNKS, DENR, PHB1, KCNJ11, CLASP2, CRYBG2, PHLDB2, CALD1, PRSS2, DNAJA1, JAK2, C3orf18, PIGBOS1, IPO13, RAB11FIP3, MRPL10, ZNF597, UQCC4, NUP133, PSMD4, MRPL24,
SETD3, CHD1, OSTC, TMOD3, SMC3, MAPK7, MED17, TGS1, HACD1, RAB12, GPX4, CCDC39, POLR3E, OCIAD2, ZNF345, ZNF443, RMC1, AQP6, PLAC9, RBMX2, EFTUD2, TMEM260, WSB2, PPA2, PRICKLE3,
LHFPL5, TP53I13, CYP2J2, UNCX, PARP3, CSNK1E, CD99, TGFA, CNOT12, UBE4B, LGALS14, DNAJB5, TMEM9, RFESD, PIF1, SPTLC3, CTF1, CLDN34, ACVR1C, ITPR3, SRI, PTTG1, PDE7A, FTO, ICAM4,
C11orf65, LTO1, VCPIP1, MED25, NTN1, MGAM, AKR1B15, ERN1, TTLL4, TSPAN12, PPP1CB, ANKHD1, MANBA, SLC22A11, LSM4, KRTAP5-10, CLP1, NREP, FBXW2, ARFRP1, ONECUT2, CORO2B, MAPK9, CPNE2, HMCN1,
WTAP, FN1, MDM4, SEC31B, MRPS12, NCOA4, CNTNAP2, ZFTRAF1, FTL, ARPC1B, PPP1R11, PCCA, USP18, MYL5, NUP85, TMEM53, GPA33, NFYC, HECW1, PRIMPOL, SERF2, NCAPD2, ZNF783, STXBP2, THAP5,
SYTL2, CYB561, IFNAR2, VPS4A, FOXN3, CALM2, BAIAP2L2, PAOX, H2AC25, CPSF7, TIMM29, NOD1, OGDH, MUC1, MYL6B, FAS, ATP2C2, BTRC, EOLA1, ARFIP1, NCR3LG1, PSMB6, CDNF, DDX10, H1-5,
HTR1B, SMAD2, TEFM, ACTL6A, MICU1, CSRNP1, LRRK2, SUN1, EML6, SLC25A14, MITD1, KIF26A, FBXO16, SPDL1, ORMDL3, EGR3, TKT, DYNLRB2, LYRM2, KIAA0040, BHLHE41, MCOLN3, HSPA12A, AGPAT3, FOXO1,
ATP6V1C1, CTPS1, CALHM5, CAPN13, RNF149, EML3, HEATR1, ATG12, MAGEF1, TDRD6, ZNF506, ETV2, NDUFAF3, SMARCAL1, HSD17B1, OVOL1, XPOT, TTC23, BBLN, YWHAB, DNM3, SIRT6, NEIL1, HERPUD2, CNOT11,
ILK, CARNS1, AGXT, RAD9B, TMEM138, OXR1, GDAP2, MYOM2, BAALC, KATNAL2, SLC25A3, DDX23, MAMDC4, FCSK, INSR, RNF187, TOPBP1, HSPA13, TEKT2, ECI1, ZNF774, UBB, TMEM87A, SCNN1G, JMJD1C,
POGLUT2, SLITRK6, CD24, FAF1, FRAS1, PIP4K2C, CACNA2D4, ZNF174, EN1, BTBD17, TTLL5, AP4E1, MFN2, CENPM, SYT2, NDUFC2-KCTD14, TGFBR2, ADAMTS15, MAFK, CARMIL3, TENT2, PLEKHS1, FPGT, ZNF217, SYN2,
TXLNG, XAB2, ZNF672, DNAJC5, CCDC85A, ARAP3, SPMAP2L, SLCO2B1, NDUFS3, VILL, PTGR3, IGFL3, INO80, EIF2B5, DIMT1, CDC37L1, NUDT2, NCSTN, PRELID2, SLC9A1, SRSF7, TMT1B, PTPN23, WDR36, TTR,
B3GNT3, ROGDI, P2RY10, SLC41A1, ABCD1, FDXACB1, DBF4, RGL2, SAMD8, STMN1, KCMF1, DCAF5, MYEOV, ADAMTSL4, PRMT9, ZNF83, MYBPHL, SLC7A8, MTCH1, EFHD1, ST18, ABRACL, PPP2R3C, PEX12, UTP3,
CHL1, CMPK2, CNBD2, CEP295, UNC93A, INPPL1, TMEM177, CCR7, PLEKHA8, PSMC2, SLC22A4, DR1, SLC24A5, MORN4, CHUK, GNAL, FAM117B, TRHDE, GADD45B, CACNA1A, PLEK2, LOC114841037, CELSR3, C2CD4C, CPLX4,
MTF2, ZNF354C, COMMD6, YBX1, MMS19, GSE1, KMT2B, DOK4, GRK4, RHOT1, GK5, PREP, INPP5K, CHM, CLCN2, FKBP7, PPM1L, NGDN, TRAM1, SREK1IP1, CALR, GRHL2, CRYAB, C1orf226, IFITM2,
LRRIQ3, MIP, EIF5B, KDM5D, CTH, ENAM, OXA1L, IL1RAP, PGBD2, FANK1, ABCA5, BZW2, RUNX1, MARVELD2, CPT1A, PEF1, GUK1, ARHGEF37, EIF4A3, TBPL1, MTA3, PRPSAP2, CMC2, MICB, GABRR3,
RAB40C, FKBP14, SPG11, IL26, ARID3B, SMIM43, FAM86C1P, NDUFS7, DLEU1, LXN, MAFF, CDYL, PRSS1, FTCD, CHRAC1, FASTKD3, ISG15, LAMTOR4, C1orf216, ALDH3B1, SSTR1, RBMXL1, NEK9, HNRNPF, C15orf61,
LEMD1, RNF34, POLE4, HSPE1, BECN1, GPAT4, PHLDA1, CTCF, CTNNAL1, APOC3, SLC25A15, PFKM, MRPL38, METAP2, PTK7, KRTAP5-5, SANBR, MBTPS2, MICU3, LBX1, ARHGAP45, PSMB5, CEP19, SLC44A1, DCSTAMP,
S100A10, RPL7A, C3orf62, UBXN2B, IGSF9, A2ML1, OSBPL5, KIAA0930, SKP1, C2orf92, KIF27, PHF20, MELK, AK1, HYDIN, SMAD6, AFG2B, PKNOX1, MLF1, CAMKMT, RNASE13, TMEM72, NDUFA7, DMAC2L, TTI2,
WIPI1, ZNF846, MINK1, EPHX2, AKT1S1, INTS15, TTC7B, CYP11A1, UBXN6, CYP2R1, PLD5, COQ5, NOX5, CENPC, ANKFN1, G6PD, CASP2, DIO1, MED11, SLC35F2, PGAM2, PYDC1, EGF, CAPN15, ARHGEF9,
GNG5, LPP, MYORG, COPS5, CSDE1, SOX9, DPYSL2, DPP8, NDUFA13, GRAMD4, IRS1, SRD5A3, SNX33, LIMCH1, HBEGF, CUL3, B4GALNT3, PLS3, MOCS3, MTARC2, MTFP1, PTOV1, RAB3C, ZCCHC12, NOS1AP,
MED24, TOR1AIP1, PLRG1, DCAF6, KIAA1143, TENM4, TOMM70, OSBPL3, STK11, NMNAT1, BLVRB, NAA50, TLNRD1, UBAP2L, MKLN1, GFM2, CCDC50, SPRING, ATP6V0E1, COLGALT1, HS1BP3, ITGAE, SLC38A2, SYF2, D2HGDH,
EHD1, PPP1R13L, ZMIZ1, LHFPL2, MYSM1, ZNF224, CRYZL1, PDLIM7, NHERF1, CORO1B, NACC2, TRIP13, H2BC3, COX17, SS18L1, NMU, SLFN5, TRIM33, SH3PXD2A, DHFR2, RADX, MYEF2, AHRR, PAAF1, GABBR1,
WBP11, GINS1, TTC39A, TTF1, CIAO1, SLC9B1, ACSL4, RPS18, SYS1-DBNDD2, MTERF1, CAMTA2, ADAMTS18, SEC22A, CLRN3, PIK3R4, TRDMT1, PGRMC2, MRPL28, SLC23A1, RND2, PEX11B, RASGRP3, PRADC1, NLRC5, IFITM5,
CCND2, TNK2, GPRIN2, KLK1, NOXA1, PRXL2C, NRBP1, GSPT1, PRICKLE4, TSC22D4, EP300, TMEM69, SELENOH, TCAF1, GATAD1, PCDHGC3, OXTR, CYB5A, RIMOC1, FAAH, ANO5, RGS13, ICMT, SPRY2, NSG2,
ADAM28, MTRF1L, GDPGP1, CCL15, TIFA, C2orf72, GABRE, CCDC32, PLAGL2, GLYCTK, CHAC1, IRAK4, KRAS, PELO, CER1, DAP3, SMARCAD1, YBX3, OVCA2, HPRT1, C5orf24, WARS1, ADORA1, RHEB, GTF3C1,
INCENP, CASZ1, INTS2, C19orf81, TUBB8, CPEB3, SPOUT1, CCDC15, B3GALT4, ARF1, AKIP1, SLC7A11, TMEM250, PHF2, FAM124A, LRRC41, SLC25A10, ZNF318, PRCP, INPP5F, PLCL2, RRP15, AMN1, ENPP1, ARMH3,
SFTPA1, MANBAL, IGKC, CNKSR3, SC5D, TMEM170B, ZSCAN32, C6orf163, SSU72, ZSCAN30, ULK3, ACBD6, INTS9, DOC2A, SNCA, ARHGAP21, CYC1, POMP, NBEAL1, PLAAT2, TAF10, PWP1, RAB4A, RIC1, TSTD3P,
BCL10, TBX6, CTU2, SCN1A, SCPEP1, PCNA, CFAP52, ABI1, CGB7, TIMP2, RRP12, MIIP, DDRGK1, FAM156A, HMOX1, LEO1, ZFP91-CNTF, BTBD19, HSPA2, ZBTB7C, ABHD18, CINP, VWC2, SLC4A2, DMD,
SLC12A3, NDUFS6, TOMM34, INTS12, PYURF, KLHL4, RPS6KB1, ALG2, DUSP1, PNMA1, LAPTM4B, NUDCD3, PCSK2, NUP88, MRPS23, HSF2BP, SEC23B, PRR14, MBNL2, LYPD6B, CLASRP, TARBP2, PALLD, RANBP9, IFT80,
NPAS1, CKS1B, RNF4, LEFTY1, GBX1, DOCK9, PRORP, IQANK1, KCP, AKAP13, EFHD2, PRUNE2, RXRA, KCTD10, PDZD2, ZNF738, PCDH8, ZNF366, MYH10, SPOP, NDUFV3, CYP4V2, ATXN7L2, COG5, UTS2B,
NFIX, CACNA1D, C9orf152, EXOSC9, ZC3H6, PLA2G2A, TARS2, GNA11, DHX57, MPST, ZBTB34, ACOX2, TP53RK, C1orf21, TBX2, ST6GALNAC5, TLE6, ALDH6A1, LRP3, DYRK2, STAT3, FHIP1B, SSX2IP, HCFC1, OGFR,
TGFBRAP1, PTGR2, ACTR1B, MARVELD1, PRKCI, GAN, CTSB, ATP1B2, OTUD3, TIGAR, ZNF33B, FOXP1, PLPP5, LRRC28, PAPOLG, SETDB2, EWSR1, UNKL, ADAM17, ANPEP, FOXO3, BAP1, PCOLCE, PDE5A, DEPDC7,
PARP16, NR1H2, SBNO1, DHX36, MCMDC2, UBQLN4, ZFP62, FAM204A, HBP1, TNNC2, ZNF830, PHOSPHO1, ARHGAP9, ARMC1, SLC68A1, ZNF391, IPCEF1, GTF2F2, CACTIN, NASP, BANK1, POLE2, IFFO2, UPP1, TTC28,
FNBP1, AKT3, SKIC2, P2RY6, SEL1L, S100P, MKRN2, MUCL3, UNK, KCNAB1, FOXG1, ATP6V0D1, POLE3, ARHGEF17, GPT2, DACT1, GALP, TAS2R9, SPAG8, CAPNS1, SERPINB5, KSR2, NR6A1, GBE1, TMEM171,
RIMS1, TRAM2, PAAT, FAM161B, PSMA5, MCOLN2, TFIP11, MSH2, CSMD1, OAS3, MNX1, NFATC2IP, TBC1D13, GNAI3, B4GALT3, PNPT1, AVP, SAMHD1, DPH7, ZNF451, ATRAID, LRCH4, LYPD6, GTF2IRD1, RAMP1,
LRFN4, IRF3, ARID5B, PPIF, LRRC24, BANP, ILKAP, TENT4A, SPSB1, DEF8, STEAP4, TNNT2, ESRRB, TRBV6-7, RALY, UBE2Z, ZNF429, MRPS31, ZFYVE19, RTN2, MMP28, ME1, CKAP2, PCGF1, DDIT3,
NR2E1, ZNF473, CPEB2, CDHR3, SPSB4, CEP57L1, ATP6V1G2-DDX39B, STON2, NDUFS5, MSMO1, BRD4, AVIL, ZNF814, LRG1, FIGN, SLC30A6, TANK, PSMA1, RICTOR, PGAM5, FUT4, NUDT8, PRSS16, GNS, TBC1D30,
ETAA1, RETNLB, SCAI, HNF4G, COA7, ANLN, MAGED1, EIF5, PHETA1, SUFU, MAT2A, DPP9, COPS4, CDAN1, MYO5B, EEF1D, CCHCR1, KCNJ15, CRIP1, BCAM, FSHR, ZNF138, GOSR2, TLE3, IL17RD,
ZNF343, ISOC1, FURIN, KCNB2, EIF2B4, SHLD2, TCOF1, BUD13, AVPR2, RPS6KA5, SLC2A6, ANKZF1, BSPRY, MRRF, PLEKHB1, ZNF787, SLC29A1, TRAJ34, RGS1, FLACC1, DPY19L4, KCND1, PACS2, GOLGA7, ZNF823,
PAXBP1, KMT5B, MRPS18A, UFM1, GID8, MRPL51, PER3, WDR90, GPR146, ROR1, MPP1, MIER2, ARL13B, SDR16C5, SF3B3, ZNF625-ZNF20, CHP1, OBSL1, DUSP3, CXADR, CLDN7, CCNDBP1, SMG5, ZFHX2, CYP39A1,
RIBC1, SERPINE2, ZPBP, TRMT44, C10orf143, GPANK1, MYLK4, C9orf43, BAG6, MCM10, H2AC14, PIGX, SLC1A2, FBLIM1, STX16-NPEPL1, JAKMIP2, KDM3B, DDOST, OLFM1, AP4M1, DAZL, CEP89, PLEKHA7, PPP5C, STAMBP,
RBL1, SLC26A11, SENP6, DUOX2, PITPNM1, PANX1, AP4B1, RBMS3, VCX3B, MAP2K6, SMPD4, SNW1, GRM3, ZBTB47, UROD, DNAI4, CLPS, ZNF764, PITX1, NAALADL2, ZNF440, AGO4, BFSP1, DELE1, LAMP3,
SRFBP1, EMP1, JUP, PRLHR, PADI2, DDHD1, MRPL1, ATF3, LIMS1, PIGZ, AKR1E2, PTDSS2, SAT2, NT5C3A, UBL5, KNL1, ZNF225, POLR3D, CEP135, TMEM14C, RIOX2, S100A2, SLC25A35, DCAF8, MYO15A,
NUTM1, HIBADH, PIGO, BPIFB1, CCDC18, ITPKA, YTHDF3, HIRIP3, C22orf46P, GJB2, SPTBN5, VSIR, NR2F6, TBCC, MED6, RANGAP1, PTRHD1, GOLGA5, ELOVL3, TFG, CRIPAK, GNL1, THYN1, ZZEF1, CUL5,
ZNF3, ZNF287, SEMA3A, NDUFA11, SFTA3, MOGS, NMNAT3, CBFB, KRTAP10-9, IMPACT, TRMT10B, ANO2, SEC16A, LSAMP, GPR143, C11orf16, RHBDL2, SLC48A1, SIN3A, SETX, POLH, TBC1D14, PIGC, CDC7, ERO1B
